proteinuria
Xenopus laevis, Alliance of Genome Resources disease annotations

A kidney disease that is characterized by the presence of excess proteins in the urine.

Identifier: DOID:576
Synonyms: proteinurias
Parent terms: is a kidney disease; is a Urination Disorders; is a Urological Manifestations
Child terms with annotated genes: Donnai-Barrow syndrome (1); nephrosis (94); hemoglobinuria (7)
Evidence codes: IEA electronic annotation

Associated genes (48):
- ace.L (angiotensin I converting enzyme L homeolog): implicated via orthology, IEA based on ACE (Hsa) | marker via orthology, IEA based on ACE (Hsa)
- adm.L (adrenomedullin L homeolog): marker via orthology, IEA based on ADM (Hsa)
- adm.S (adrenomedullin S homeolog): marker via orthology, IEA based on ADM (Hsa)
- akr1b1.L (aldo-keto reductase family 1, member B1 (aldose reductase) L homeolog): implicated via orthology, IEA based on AKR1B1 (Hsa)
- akr1b1.S (aldo-keto reductase family 1, member B1 (aldose reductase) S homeolog): implicated via orthology, IEA based on AKR1B1 (Hsa)
- alb.L (albumin L homeolog): marker via orthology, IEA based on ALB (Hsa)
- alb.S (albumin S homeolog): marker via orthology, IEA based on ALB (Hsa)
- b2m.L (beta-2-microglobulin L homeolog): marker via orthology, IEA based on B2M (Hsa)
- b2m.S (beta-2-microglobulin S homeolog): marker via orthology, IEA based on B2M (Hsa)
- ciita.L (class II, major histocompatibility complex, transactivator L homeolog): implicated via orthology, IEA based on CIITA (Hsa)
- ciita.S (class II, major histocompatibility complex, transactivator S homeolog): implicated via orthology, IEA based on CIITA (Hsa)
- crp.2.L (C-reactive protein, pentraxin-related, gene 2 L homeolog): marker via orthology, IEA based on CRP (Hsa)
- crp.2.S (C-reactive protein, pentraxin-related, gene 2 S homeolog): marker via orthology, IEA based on CRP (Hsa)
- crp.4.L (C-reactive protein, pentraxin-related, gene 4 L homeolog): marker via orthology, IEA based on CRP (Hsa)
- crp.L (C-reactive protein, pentraxin-related L homeolog): marker via orthology, IEA based on CRP (Hsa)
- cubn.L (cubilin L homeolog): implicated via orthology, IEA based on CUBN (Hsa)
- drd1.L (dopamine receptor D1 L homeolog): implicated via orthology, IEA based on DRD1 (Hsa)
- drd1.S (dopamine receptor D1 S homeolog): implicated via orthology, IEA based on DRD1 (Hsa)
- epo.L (erythropoietin L homeolog): marker via orthology, IEA based on EPO (Hsa)
- epo.S (erythropoietin S homeolog): marker via orthology, IEA based on EPO (Hsa)
- f7.S (coagulation factor 7 (serum prothrombin conversion accelerator) S homeolog): marker via orthology, IEA based on F7 (Hsa)
- ggt1.L (gamma-glutamyltransferase 1 L homeolog): marker via orthology, IEA based on GGT1 (Hsa)
- ggt1.S (gamma-glutamyltransferase 1 S homeolog): marker via orthology, IEA based on GGT1 (Hsa)
- havcr1.L (hepatitis A virus cellular receptor 1 L homeolog): marker via orthology, IEA based on HAVCR1 (Hsa)
- igf1.L (insulin like growth factor 1 L homeolog): implicated via orthology, IEA based on IGF1 (Hsa)
- igf1.S (insulin like growth factor 1 S homeolog): implicated via orthology, IEA based on IGF1 (Hsa)
- il6.L (interleukin 6 L homeolog): marker via orthology, IEA based on IL6 (Hsa)
- il6.S (interleukin 6 S homeolog): marker via orthology, IEA based on IL6 (Hsa)
- lipc.L (lipase C, hepatic type L homeolog): marker via orthology, IEA based on LIPC (Hsa)
- lipc.S (lipase C, hepatic type S homeolog): marker via orthology, IEA based on LIPC (Hsa)
- mmp9.2.L (matrix metallopeptidase 9 gene 2 L homeolog): marker via orthology, IEA based on MMP9 (Hsa)
- mmp9.2.S (matrix metallopeptidase 9 gene 2 S homeolog): marker via orthology, IEA based on MMP9 (Hsa)
- mmp9.S (matrix metallopeptidase 9 gene 1 S homeolog): marker via orthology, IEA based on MMP9 (Hsa)
- mthfr.L (methylenetetrahydrofolate reductase (NAD(P)H) L homeolog): implicated via orthology, IEA based on MTHFR (Hsa)
- mthfr.S (methylenetetrahydrofolate reductase (NAD(P)H) S homeolog): implicated via orthology, IEA based on MTHFR (Hsa)
- myh9.L (myosin heavy chain 9 L homeolog): implicated via orthology, IEA based on MYH9 (Hsa)
- myh9.S (myosin heavy chain 9 S homeolog): implicated via orthology, IEA based on MYH9 (Hsa)
- pla2g7.L (phospholipase A2 group VII L homeolog): implicated via orthology, IEA based on PLA2G7 (Hsa)
- ppargc1a.L (PPARG coactivator 1 alpha L homeolog): implicated via orthology, IEA based on PPARGC1A (Hsa)
- ppargc1a.S (PPARG coactivator 1 alpha S homeolog): implicated via orthology, IEA based on PPARGC1A (Hsa)
- serpine1.L (serpin peptidase inhibitor, clade E (nexin, plasminogen activator inhibitor type 1), member 1 L homeolog): marker via orthology, IEA based on SERPINE1 (Hsa)
- serpine1.S (serpin peptidase inhibitor, clade E (nexin, plasminogen activator inhibitor type 1), member 1 S homeolog): marker via orthology, IEA based on SERPINE1 (Hsa)
- serpinf1.L (serpin peptidase inhibitor, clade F (alpha-2 antiplasmin, pigment epithelium derived factor), member 1 L homeolog): implicated via orthology, IEA based on SERPINF1 (Hsa)
- snrpd1.L (small nuclear ribonucleoprotein D1 polypeptide L homeolog): implicated via orthology, IEA based on SNRPD1 (Hsa)
- snrpd1.S (small nuclear ribonucleoprotein D1 polypeptide S homeolog): implicated via orthology, IEA based on SNRPD1 (Hsa)
- tlr9.L (toll like receptor 9 L homeolog): implicated via orthology, IEA based on TLR9 (Hsa)
- vcam1.L (vascular cell adhesion molecule 1 L homeolog): marker via orthology, IEA based on VCAM1 (Hsa)
- vcam1.S (vascular cell adhesion molecule 1 S homeolog): marker via orthology, IEA based on VCAM1 (Hsa)

Further genes annotated to more specific terms (97):
- anxa5.L (annexin A5 L homeolog)
- anxa5.S (annexin A5 S homeolog)
- apoe.L (apolipoprotein E L homeolog)
- apoe.S (apolipoprotein E S homeolog)
- arhgdia.L (Rho GDP dissociation inhibitor (GDI) alpha L homeolog)
- avil.L (advillin L homeolog)
- avil.S (advillin S homeolog)
- bglap.S (bone gamma-carboxyglutamate protein S homeolog)
- c3.L (complement C3 L homeolog)
- c3.S (complement C3 S homeolog)
- c5.L (complement C5 L homeolog)
- cat.2.L (catalase, gene 2 L homeolog)
- cat.2.S (catalase, gene 2 S homeolog)
- cat.3.L (catalase, gene 3 L homeolog)
- cat.3.S (catalase, gene 3 S homeolog)
- cat.L (catalase, gene 1 L homeolog)
- cfi.L (complement factor I L homeolog)
- cfi.S (complement factor I S homeolog)
- cmip.L (c-Maf inducing protein L homeolog)
- cmip.S (c-Maf inducing protein S homeolog)
- coq8b.L (acoenzyme Q8B L homeolog)
- cpb2.L (carboxypeptidase B2 L homeolog)
- cpb2.S (carboxypeptidase B2 S homeolog)
- ctns.L (cystinosin, lysosomal cystine transporter L homeolog)
- cxcr4.L (C-X-C motif chemokine receptor 4 L homeolog)
- cxcr4.S (C-X-C motif chemokine receptor 4 S homeolog)
- dgke.L (diacylglycerol kinase epsilon L homeolog)
- dgke.S (diacylglycerol kinase epsilon S homeolog)
- emp2.L (epithelial membrane protein 2 L homeolog)
- emp2.S (epithelial membrane protein 2 S homeolog)
- gata3.L (GATA binding protein 3 L homeolog)
- gata3.S (GATA binding protein 3 S homeolog)
- gpx1.L (glutathione peroxidase 1 L homeolog)
- gpx1.S (glutathione peroxidase 1 S homeolog)
- gpx3.L (glutathione peroxidase 3 L homeolog)
- gpx3.S (glutathione peroxidase 3 S homeolog)
- gpx4.L (glutathione peroxidase 4 L homeolog)
- gpx4.S (glutathione peroxidase 4 S homeolog)
- igfals.L (insulin like growth factor binding protein acid labile subunit L homeolog)
- il1b.L (interleukin 1 beta L homeolog)
- il1b.S (interleukin 1 beta S homeolog)
- kank2.L (KN motif and ankyrin repeat domains 2 L homeolog)
- kank2.S (KN motif and ankyrin repeat domains 2 S homeolog)
- kirrel1.L (kirre like nephrin family adhesion molecule 1 L homeolog)
- kirrel1.S (kirre like nephrin family adhesion molecule 1 S homeolog)
- lage3.L (L antigen family member 3 L homeolog)
- lama5.L (laminin subunit alpha 5 L homeolog)
- lama5.S (laminin subunit alpha 5 S homeolog)
- lamb2.L (laminin subunit beta 2 L homeolog)
- lamb2.S (laminin subunit beta 2 S homeolog)
- lrp2.L (LDL receptor related protein 2 L homeolog)
- magi2.L (membrane associated guanylate kinase, WW and PDZ domain containing 2 L homeolog)
- magi2.S (membrane associated guanylate kinase, WW and PDZ domain containing 2 S homeolog)
- nfkbia.L (NFKB inhibitor alpha L homeolog)
- nfkbia.S (NFKB inhibitor alpha S homeolog)
- nos1ap.L (nitric oxide synthase 1 adaptor protein L homeolog)
- nos1ap.S (nitric oxide synthase 1 adaptor protein S homeolog)
- nphs1.S (NPHS1 nephrin S homeolog)
- nphs2.L (NPHS2 podocin L homeolog)
- nphs2.S (NPHS2 podocin S homeolog)
- nr3c1.L (nuclear receptor subfamily 3 group C member 1 L homeolog)
- nr3c1.S (nuclear receptor subfamily 3 group C member 1 S homeolog)
- nup107.S (nucleoporin 107kDa S homeolog)
- nup133.L (nucleoporin 133kDa L homeolog)
- nup133.S (nucleoporin 133kDa S homeolog)
- nup205.L (nucleoporin 205kDa L homeolog)
- nup205.S (nucleoporin 205kDa S homeolog)
- nup85.L (nucleoporin 85kDa L homeolog)
- nup93.L (nucleoporin 93kDa L homeolog)
- osgep.L (O-sialoglycoprotein endopeptidase L homeolog)
- osgep.S (O-sialoglycoprotein endopeptidase S homeolog)
- piga.L (phosphatidylinositol glycan anchor biosynthesis class A L homeolog)
- pigt.L (phosphatidylinositol glycan anchor biosynthesis class T L homeolog)
- plce1.L (phospholipase C epsilon 1 L homeolog)
- plce1.S (phospholipase C epsilon 1 S homeolog)
- ptpro.L (protein tyrosine phosphatase, receptor type O L homeolog)
- serpinc1.L (serpin peptidase inhibitor, clade C (antithrombin), member 1 L homeolog)
- serpinc1.S (serpin peptidase inhibitor, clade C (antithrombin), member 1 S homeolog)
- sgpl1.L (sphingosine-1-phosphate lyase 1 L homeolog)
- smarcal1.L (SNF2 related chromatin remodeling annealing helicase 1 L homeolog)
- sod2.L (superoxide dismutase 2 L homeolog)
- sod2.S (superoxide dismutase 2 S homeolog)
- stat6.L (signal transducer and activator of transcription 6 L homeolog)
- stat6.S (signal transducer and activator of transcription 6 S homeolog)
- tbc1d8b.L (TBC1 domain family member 8B L homeolog)
- tnfrsf11b.L (tumor necrosis factor receptor superfamily member 11b L homeolog)
- tnfrsf11b.S (tumor necrosis factor receptor superfamily member 11b S homeolog)
- tp53rk.S (TP53 regulating kinase S homeolog)
- tprkb.L (TP53RK binding protein L homeolog)
- tprkb.S (TP53RK binding protein S homeolog)
- trpc6.L (transient receptor potential cation channel, subfamily C, member 6 L homeolog)
- trpc6.S (transient receptor potential cation channel, subfamily C, member 6 S homeolog)
- wdr73.L (WD repeat domain 73 L homeolog)
- wt1.L (WT1 transcription factor L homeolog)
- wt1.S (WT1 transcription factor S homeolog)
- yrdc.L (yrdC N6-threonylcarbamoyltransferase domain containing L homeolog)
- yrdc.S (yrdC N6-threonylcarbamoyltransferase domain containing S homeolog)
